GO term: neural plate anterior/posterior regionalization
Species: Homo sapiens
Database: Gene Ontology annotations
Description: The process that regulates the coordinated growth and differentiation that establishes the non-random anterior-posterior spatial arrangement of the neural plate.
Identifier: GO:0021999
Parent terms: is a anterior/posterior pattern specification; is a neural plate regionalization
Child terms with annotated genes: midbrain-hindbrain boundary initiation (1)
Aspect: biological process
Evidence codes: IEA electronic annotation; IMP mutant phenotype; ISS sequence or structural similarity

Genes annotated directly (3):
- TBX18 (T-box transcription factor 18): involved in, ISS
- CELSR2 (cadherin EGF LAG seven-pass G-type receptor 2): involved in, ISS; IEA
- NOG (noggin): involved in, IMP PMID:8582276

Further genes annotated to more specific terms (1):
- SSBP3 (single stranded DNA binding protein 3)
